GTPase activity (GO:0003924)
Danio rerio, FishEnrichr library GO Molecular Function 2018

Set type: genes annotated to a Gene Ontology molecular function

Genes (226):
rab25a rab42b rab32a septin15 rhoca rab39bb rnd3b rnd1b septin3 rab5b opa1 gnal2 rab24 gna14a gnao1b eef1a1a gngt2a cdc42l2 rab20 rnd2 rab39ba si:dkey-6b12 rab5c dnajc27 rab22a
rab41 zgc:195077 rab36 mxb eef1a2 rragd mtg1 septin8b ran zgc:162239 septin7a rac3b rab11al gnao1a septin9a nuggc gnat1 rab8b mfn1b gnai2b LOC100005038 zgc:162171 rab12 si:ch211-282j17 si:dkey-201l21
rhov irge3 septin12 rab8a LOC100331508 si:dkey-34d22 rhot1b rhot1a sept2 rab3db rab33a rhoub mfn1a gna13b rac2 dnm1l gpn3 cdc42l rac1l ift22 arl3b irgf1 mxa sar1b septin8a
rab7a ift27 eef1a1b rhoac septin7b gna12a rab13 rab31 rhoaa rhoga gnas rab2a si:dkey-16l2 rhobtb1 rab6bb septin5b rnd1a septin6 rab3c mxe si:dkey-263f15 rab34a rab40b dnm1a rac3a
gpn2 rab5ab rragca sec14l8 rab23 gpn1 irge4 si:ch211-285c6 rhot2 gfm2 mfn2 rab18b gnai2a si:ch73-170d6 rab38c mxc rab15 rnd3a rab35a rac1b irgf3 rab3b rab9a srpra rab1ba
septin5a rab1aa gnaz rasef2 rab43 si:dkeyp-110c12 rab10 rhoq mxf gnat2 dnm1b rab7b si:dkey-32e23 rab42a eef1a1l1 rab40c gngt2b septin4a rab9b rab35b gna15.3 rhogc rhocb rabl2 gna11b
LOC100330257 rab4b rab33ba rab11bb zgc:172065 rhof rab44 rabl3 rab34b rab6ba rab1bb rab1ab si:dkey-187j14 gna11a si:dkey-37o8 arl1 rhoj rab3ab cdc42 gnai3 LOC100537765 rab18a zgc:171695 gna14 bms1
zgc:100918 hbs1l gnal rab27a dnm3a rab11ba rhoua rab27b gspt1 rab30 rab4a rac1a rhoab gfm1 rhoh rab32b sar1ab rhobtb2b si:ch211-207c7 rab14 mxd rhogd zgc:172075 rab11a rraga
rab25b gna13a rhogb si:ch211-133l11 rab38b rab14l rab21 gspt1l rab3aa rab5aa rragcb gnav1 gnai1 septin10 rhobtb2a zgc:101559 dnm2a gnaia zgc:63587 septin9b mxg si:dkey-13a21 gnaq zgc:171927 rab3da
tsr1
